Organism: Gallus gallus
Source: Gene Ontology annotations
Aspect: molecular function
Evidence codes: IBA biological aspect of ancestor; IEA electronic annotation

Genes annotated directly (1):
- GRIN1 (glutamate ionotropic receptor NMDA type subunit 1): enables, IEA; IBA

Genes annotated directly: enables, IEA (22):
- GABRB2 (gamma-aminobutyric acid type A receptor beta2 subunit)
- GRIN3A (glutamate ionotropic receptor NMDA type subunit 3A)
- KBP (kainate binding protein)
- GABRB3 (gamma-aminobutyric acid type A receptor beta3 subunit)
- GRIN2C (glutamate ionotropic receptor NMDA type subunit 2C)
- GRIK4 (glutamate ionotropic receptor kainate type subunit 4)
- GRIA4 (glutamate ionotropic receptor AMPA type subunit 4)
- GRIN2A (glutamate ionotropic receptor NMDA type subunit 2A)
- ANXA6 (annexin A6)
- GRID2 (glutamate ionotropic receptor delta type subunit 2)
- GRIA1 (glutamate ionotropic receptor AMPA type subunit 1)
- GRID1 (glutamate ionotropic receptor delta type subunit 1)
- CLCA2 (chloride channel accessory 2)
- GRIA3 (glutamate ionotropic receptor AMPA type subunit 3)
- GRIK2 (glutamate ionotropic receptor kainate type subunit 2)
- HTR3A (5-hydroxytryptamine receptor 3A)
- GRIK3 (glutamate ionotropic receptor kainate type subunit 3)
- GRIK1 (glutamate ionotropic receptor kainate type subunit 1)
- GRIN2B (glutamate ionotropic receptor NMDA type subunit 2B)
- GRIA2 (glutamate ionotropic receptor AMPA type subunit 2)
- GRIN3B (glutamate ionotropic receptor NMDA type subunit 3B)
- GABRQ (gamma-aminobutyric acid (GABA) A receptor, theta)

Further genes annotated to more specific terms (125):
A0A8V0Y8D1 A0A8V0ZJZ3 A0A8V0ZXX8 ANO1 ANO10 ANO4 ANO6 ANO8 ANO9 AQP1 ASIC1 ASIC1L ASIC2 ASIC4 ASIC5 BEST1 BEST3 BEST4 BNIP1 CALHM1 CATSPER4 CFTR CHRNA1 CHRNA10 CHRNA2
CHRNA3 CHRNA4 CHRNA5 CHRNA6 CHRNA7 CHRNA8 CHRNA9 CHRNB1 CHRNB2 CHRNB3 CHRNB4 CHRND CHRNG CNGA1 CNGA2 CNGA3 CNGA4 GABRA1 GABRA2 GABRA3 GABRA4 GABRA5 GABRA6 GABRD GABRE
GABRG1 GABRG2 GABRG3 GABRP GABRR1 GABRR2 GABRR3 GLRA1 GLRA2 GLRA3 GLRA4 GLRB HCN1 HCN2 HCN4 HTR3AL ITPR1 ITPR2 ITPR3 KCNE2 KCNH2 KCNH6 KCNJ1 KCNJ11 KCNJ12
KCNJ13 KCNJ15 KCNJ16 KCNJ2 KCNJ3 KCNJ4 KCNJ5 KCNJ6 KCNJ8 KCNK18 KCNK7 KCNMA1 KCNMB1 KCNMB2 KCNMB4 KCNN1 KCNN2 KCNN3 KCNT1 KCNT2 LOC101748756 LOC428244 LOC428967 LOC429785 MCOLN1
MCOLN2 P2RX1 P2RX2 P2RX3 P2RX4 P2RX5 P2RX6 P2RX7 PACC1 PKD2L1 RYR2 RYR3 SCNN1A SCNN1B SCNN1D SCNN1G TMEM63A TMEM63B TMEM63C TPCN2 TRPA1 TRPM2 TRPM5 TRPV1 TTYH3

GO term: ligand-gated monoatomic ion channel activity
Enables the transmembrane transfer of an ion by a channel that opens when a specific ligand has been bound by the channel complex or one of its constituent parts.
Identifier: GO:0015276
Parent terms: is a monoatomic ion channel activity; is a ligand-gated channel activity
Child terms with annotated genes: intracellularly ligand-gated monoatomic ion channel activity (24); extracellular ligand-gated monoatomic ion channel activity (65); cyclic nucleotide-activated monoatomic ion channel activity (10); ligand-gated monoatomic cation channel activity (98); ligand-gated monoatomic anion channel activity (32); ligand-gated monoatomic ion channel activity involved in regulation of presynaptic membrane potential (9); pH-gated monoatomic ion channel activity (5)
